Organism: Homo sapiens
Source: miEAA, GO Annotations indirect mature

microRNAs (1):
- hsa-miR-615-3p

microRNA set: strand displacement (GO:0000732)
